Organism: Caenorhabditis elegans
Source: Alliance of Genome Resources curated wild-type expression

Genes expressed here (3):
- elt-6 (Transcription factor elt-6): (Nematoda Life Stage, in situ reporter) PMID:11532911
- egl-18 (Putative transcription factor egl-18): (Nematoda Life Stage, in situ reporter) PMID:11532911
- ten-1 (EGF-like domain-containing protein;Teneurin-1;Tox-GHH domain-containing protein): (Nematoda Life Stage, in situ reporter) PMID:15936327

Structure: ABplaaaapa
Embryonic cell of pedigree ABplaaaapa, precursor of hyp6 syncytium.
Identifier: WBbt:0005969
Parent terms: is a embryonic cell
